Organism: Rattus norvegicus
Source: Gene Ontology annotations
Aspect: molecular function
Evidence codes: IBA biological aspect of ancestor; IEA electronic annotation; ISO sequence orthology; ISS sequence or structural similarity

Genes annotated directly (12):
- Cdk1 (cyclin-dependent kinase 1): enables, IEA; ISS; ISO
- Cdk8 (cyclin-dependent kinase 8): enables, IEA
- Cdk11b (cyclin-dependent kinase 11B): enables, IEA; ISS; ISO
- Cdk7 (cyclin-dependent kinase 7): enables, IEA; ISS; IBA; ISO
- Mapk1 (mitogen activated protein kinase 1): enables, ISO
- Cdk13 (cyclin-dependent kinase 13): enables, IEA; IBA; ISO
- Dyrk1a (dual specificity tyrosine phosphorylation regulated kinase 1A): enables, IEA; ISS; ISO
- Cdk11bl1 (cyclin-dependent kinase 11B like 1): enables, IEA; ISO
- Cdk12 (cyclin-dependent kinase 12): enables, IEA; ISS; IBA; ISO
- Cdk9 (cyclin-dependent kinase 9): enables, IEA; ISS; IBA; ISO
- Brd4 (bromodomain containing 4): enables, ISO
- Ccnk (cyclin K): enables, ISO

GO term: RNA polymerase II CTD heptapeptide repeat kinase activity
Catalysis of the reaction: ATP + RNA polymerase II large subunit CTD heptapeptide repeat (consensus YSPTSPS) = ADP + H+ + phosphorylated RNA polymerase II.
Identifier: GO:0008353
Synonyms: RNA polymerase II carboxy-terminal domain kinase activity
Parent terms: is a protein serine/threonine kinase activity; is a RNA polymerase II CTD heptapeptide repeat modifying activity
Child terms with annotated genes: RNA polymerase II CTD heptapeptide repeat S2 kinase activity (2); RNA polymerase II CTD heptapeptide repeat S5 kinase activity (3)
